microRNA set: regulation of retina development in camera-type eye (GO:1902866)
Species: Mus musculus
Database: miEAA, GO Annotations indirect mature

microRNAs (2):
mmu-miR-136-5p, mmu-miR-24-3p
